# HOMOCYSTEINE LEVELS

Organism: Homo sapiens
Source: Enrichr library GWAS Catalog 2025
Set type: genes mapped to variants associated with a trait
Resource: https://www.ebi.ac.uk/gwas

Genes (13):
- MMACHC (metabolism of cobalamin associated C)
- FUT2 (fucosyltransferase 2 (H blood group))
- MTR (5-methyltetrahydrofolate-homocysteine methyltransferase)
- MMUT (methylmalonyl-CoA mutase)
- DPEP1 (dipeptidase 1)
- SLC17A3 (solute carrier family 17 member 3)
- FANCA (FA complementation group A)
- NOX4 (NADPH oxidase 4)
- HNF1A (HNF1 homeobox A)
- CUBN (cubilin)
- MTHFR (methylenetetrahydrofolate reductase)
- CPS1 (carbamoyl-phosphate synthase 1)
- CBS (cystathionine beta-synthase)
